Organism: Danio rerio
Source: Alliance of Genome Resources disease annotations
Evidence codes: IEA electronic annotation

Associated genes (7):
- elna (elastin a): implicated via orthology, IEA based on ELN (Hsa)
- elnb (elastin b): implicated via orthology, IEA based on ELN (Hsa)
- lta (lymphotoxin alpha (TNF superfamily, member 1)): implicated via orthology, IEA based on LTA (Hsa)
- tnfa (tumor necrosis factor a (TNF superfamily, member 2)): implicated via orthology, IEA based on LTA (Hsa), TNF (Hsa)
- tnfb (tumor necrosis factor b (TNF superfamily, member 2)): implicated via orthology, IEA based on LTA (Hsa), TNF (Hsa)
- vegfaa (vascular endothelial growth factor Aa): marker via orthology, IEA based on VEGFA (Hsa)
- vegfab (vascular endothelial growth factor Ab): marker via orthology, IEA based on VEGFA (Hsa)

Disease: dermatitis herpetiformis
Rare, chronic, papulo-vesicular disease characterized by an intensely pruritic eruption consisting of various combinations of symmetrical, erythematous, papular, vesicular, or bullous lesions. The disease is strongly associated with the presence of HLA-B8 and HLA-DR3 antigens. A variety of different autoantibodies has been detected in small numbers in patients with dermatitis herpetiformis.
Identifier: DOID:8505
Synonyms: dermatosis herpetiformis; Duhring's disease; Duhring disease
Parent terms: is a autoimmune disease of skin and connective tissue; is a vesiculobullous skin disease
